GO term: blood vessel diameter maintenance
Species: Bos taurus
Database: Gene Ontology annotations
Description: Any process that modulates the diameter of blood vessels.
Identifier: GO:0097746
Synonyms: blood vessel diameter homeostasis; regulation of blood vessel diameter
Parent terms: is a vascular process in circulatory system; is a regulation of tube diameter; part of blood circulation
Child terms with annotated genes: maintenance of blood vessel diameter homeostasis by renin-angiotensin (2); regulation of vasoconstriction (30); vasoconstriction (10); vasodilation (15)
Aspect: biological process
Evidence codes: IEA electronic annotation; ISS sequence or structural similarity

Genes annotated directly (2):
- ITGB1BP1 (integrin subunit beta 1 binding protein 1): involved in, ISS
- GCLM (glutamate-cysteine ligase modifier subunit): involved in, ISS; IEA

Genes annotated directly: involved in, IEA (7):
- ADRB2 (adrenoceptor beta 2)
- AGTR2 (angiotensin II receptor type 2)
- P2RY2 (purinergic receptor P2Y2)
- ROCK1 (Rho associated coiled-coil containing protein kinase 1)
- UTS2 (urotensin 2)
- UTS2B (urotensin 2B)
- UTS2R (urotensin 2 receptor)

Further genes annotated to more specific terms (51):
A0AAF6ZA83, ADORA2B, ADRA1A, ADRA1B, ADRA1D, ADRA2A, ADRA2B, ADRA2C, ADRB1, ADRB3, AGTR1, AVP, AVPR1A, AVPR1B, AVPR2, BMPR2, CALHM5, CASR, CPS1, DOCK4, DOCK5, DRD1, EDN1, EDN2, EDN3,
EDNRA, EDNRB, F2R, F2RL1, FGG, HRH1, HRH2, HTR1A, HTR1B, HTR1D, HTR2B, HTR7, ITGA4, ITGB1, KCNMA1, KNG1, MYL12A, MYLK, NOS1, OXTR, SERPINF2, SOD1, SVEP1, TBXA2R, VAMP2,
ZDHHC21
